TPR
Homo sapiens, miEAA, miRTarBase mature

microRNAs (39):
- hsa-miR-1180-3p
- hsa-miR-1285-3p
- hsa-miR-205-3p
- hsa-miR-218-5p
- hsa-miR-224-5p
- hsa-miR-30a-3p
- hsa-miR-30d-3p
- hsa-miR-30e-3p
- hsa-miR-3187-5p
- hsa-miR-33a-3p
- hsa-miR-3663-3p
- hsa-miR-369-3p
- hsa-miR-370-5p
- hsa-miR-374a-5p
- hsa-miR-374b-5p
- hsa-miR-375-3p
- hsa-miR-378a-5p
- hsa-miR-378g
- hsa-miR-4307
- hsa-miR-4314
- hsa-miR-4328
- hsa-miR-4486
- hsa-miR-4760-3p
- hsa-miR-5189-5p
- hsa-miR-548c-3p
- hsa-miR-5692b
- hsa-miR-5692c
- hsa-miR-5696
- hsa-miR-579-3p
- hsa-miR-612
- hsa-miR-615-3p
- hsa-miR-6500-3p
- hsa-miR-664a-3p
- hsa-miR-664b-3p
- hsa-miR-668-3p
- hsa-miR-6721-5p
- hsa-miR-6860
- hsa-miR-8081
- hsa-miR-944
